Transcription factor: MLX (MAX dimerization protein MLX)
Species: Homo sapiens
Database: ChEA3 tissue library, lung
Content: genes co-expressed with the factor in samples of this tissue

Co-expressed genes (300):
ALAS1, PLIN2, SOAT1, SNX10, FAM89A, CD300C, MS4A4A, CYP27A1, PILRA, TSPO, FABP5, FDX1, CAPG, PPARG, FBP1, SQOR, ATP6V0B, WI2-1896O14.1, ATP6AP1, IFNGR2, SOWAHD, SLC31A2, ACOT4, GCHFR, FABP4,
STAC, ERP44, SPG21, ATP6V1H, FABP3, HEXB, TMEM38B, OASL, NR1H3, VSIG4, ALOX5AP, FGR, ACADS, C1QA, LDHD, CSTB, IL10RB, COMT, RIPK2, RAB20, SYNGR2, C1QB, EMC7, FTL, LYSET,
PLEKHB2, C3AR1, MCOLN1, CTSD, IFI30, TRPV2, EDEM2, GUSB, SDHB, C1orf162, RNF13, ATP6V0D1, CCRL2, ABCG1, SECTM1, MARCO, CD86, PLA2G15, ARPC3, FBXO6, OPN3, PLBD1, ACP2, CD52, HSD3B7,
SLC61A1, TNNI2, PPT1, LY86, GRN, CYRIA, FIG4, DRAM2, GPR137B, GLB1, SNX2, HLA-DRA, TREM1, AGTRAP, ABHD5, ADTRP, CD300LF, SIRPB1, PEPD, CXCL16, ATP6V1F, RBP4, DHDH, TCN2, PIK3AP1,
CD53, SLAMF9, PCOLCE2, ABCG2, TREM2, ST6GALNAC4, PPP1R11, TYROBP, OSCAR, MGST3, SLC6A12, UQCRC1, NCF1C, MYD88, CD68, TM4SF19, REEP5, DNASE2B, SCCPDH, PHYH, SDC2, HLA-DRB1, CD300A, MT1F, HCK,
CEACAM21, UBE2L6, DNASE2, NCF1, CTSL, IRF8, NRBF2, SLC2A6, KCNA3, ENPP4, FBXL15, RHBDD2, HPGDS, SYS1, FCER1G, RRAGA, CTBS, MPV17, UBE2E2, AGPAT2, CTB-134H23.3, ANXA5, DPEP2, ATP6V1A, GLIPR2,
CCL23, CCDC22, GNG5, DEDD2, AGRP, RMDN3, CREG1, MCUB, IRF5, HLA-DQB1, LRRC25, CHST7, PLPBP, BAK1, BLOC1S2, IL3RA, MT1G, DNAJB9, ORMDL2, TIPE2, AVPI1, MGAT1, CNDP2, HADHB, VAT1,
SURF1, PEX19, CYBA, UBL7, FCGRT, NINJ1, APOC2, SLC31A1, HK2, NMB, RPS6KA1, APOC4-APOC2, CTSB, VMO1, M6PR, PYCARD, ATP6AP2, FOLR3, SLC49A3, RP4-576H24.4, SLC25A11, EMILIN2, STX11, SMCO4, RNH1,
CCR1, NLRC4, GPR108, SMPD2, GSTO1, P4HA1, C8B, PRSS36, HSD17B14, POR, LAMP2, LSM10, UNC93B1, ALDH2, RETN, TMEM35B, FABP5P7, NCEH1, TMBIM1, ATP6V1B2, VMA22, HAX1, RNF130, ACOT2, APIP,
UBE2D1, PLCD1, LPXN, HEXA, LGALS3, RNASEK, ADPRH, VPS29, NOP10, B4GALT3, HLA-DRB7, ARRDC4, CNOT8, HLA-DRB3, SLC11A1, PEF1, CYSTM1, RETREG1, NEU1, NDUFAF1, NR1H2, EFHD2, MUL1, HLA-DPA1, DEGS1,
PIGT, AGA, TXNDC12, PTPRO, LAIR1, HLA-DPB1, NOD2, ARL11, CXCL5, THEMIS2, TMEM53, CNPY3, CD5L, CIMAP1C, ETHE1, SNX11, LYN, SCPEP1, GPA33, ABHD6, ACAA2, TPP1, GRB2, MS4A6E, TNFSF12-TNFSF13,
HLA-DMA, BCAP31, RANGRF, TREX1, DASS-397D15.5, SLC29A3, CNBP, TOM1, S100A4, VAC14, CCL20, COMMD9, RGS19, NFKBIE, EIF4EP2, ADPGK, PSMB10, CD101, NKIRAS1, NUDT18, DDO, ARAF, CH17-472G23.1, RNASET2, KMO
